acute myelomonocytic leukemia
Rattus norvegicus, Rat Genome Database disease ontology annotations

An acute myeloid leukemia that is characterized by the proliferation of both neutrophil and monocyte precursors.

Identifier: DOID:0081082
Synonyms: acute myeloid leukemia, M4; Acute Myelomonocytic Leukemias; Naegeli-Type Myeloid Leukemia
Parent terms: is a acute myeloid leukemia
Evidence codes: ISO sequence orthology

Genes annotated directly (7):
- Arhgap26 (Rho GTPase activating protein 26): ISO PMID:10908648
- Kmt2a (lysine methyltransferase 2A): ISO from CTD PMID:8282816
- Cbfb (core-binding factor subunit beta): ISO from CTD PMID:10958941 | susceptibility, ISO PMID:8351518
- Cdkn2b (cyclin-dependent kinase inhibitor 2B): ISO PMID:14681685
- Myh11 (myosin heavy chain 11): ISO from CTD PMID:10958941
- Gmps (guanosine monophosphate synthase): ISO PMID:11110714
- Flt3 (Fms related receptor tyrosine kinase 3): treatment, ISO PMID:22187040
